Sonographic non-visualized fetal bladder
Homo sapiens, Human Phenotype Ontology gene annotations

Inability to visualize the fetal bladder on targeted prenatal sonography examination. The fetal bladder can be visualized with sonography as a midline, fluid-filled structure in the pelvis as early as 10-12 weeks of gestation. The normal fetus voids at least once an hour but never completely empties the urinary bladder. The fetal bladdder should be consistently imaged after 13 weeks of gestation.

Identifier: HP:0034217
Parent terms: is a Abnormal fetal genitourinary system morphology

Genes with this phenotype in their diseases (2):
- B9D1 (B9 domain containing 1): Meckel syndrome, type 9 (OMIM:614209, 1/1)
- GRIP1 (glutamate receptor interacting protein 1): Fraser syndrome 3 (OMIM:617667, 1/3)
